Organism: Rattus norvegicus
Source: Rat Genome Database disease ontology annotations
Evidence codes: ISO sequence orthology

Genes annotated directly (1):
- F10: ISO from CTD; ISO from OMIM; ISO from ClinVar PMID:10746568; 2 more

Disease: factor X deficiency
A blood coagulation disease that is characterized by the partial or complete absence of factor X activity in the blood.
Identifier: DOID:2222
Synonyms: congenital factor X deficiency; congenital Stuart factor deficiency; F10 deficiency; F10-related disorder; factor X deficiencies; Stuart-Prower deficiency
Parent terms: is a autosomal recessive disease; is a hemorrhagic disease; is a Inherited Blood Coagulation Disease; is a Coagulation Protein Disorders
